Organism: Homo sapiens
Source: Alliance of Genome Resources disease annotations
Evidence codes: IEP expression pattern

Associated genes (1):
- MBL2 (mannose binding lectin 2): marker, IEP PMID:19083122

Disease: coccidioidomycosis
A primary systemic mycosis that results in systemic fungal infection, has material basis in Coccidioides immitis, transmitted by airborne spores and has symptom conjunctivitis, has symptom arthritis, has symptom chest pain and results in formation of skin nodules.
Identifier: DOID:13450
Synonyms: Coccidioides immitis Infection; Coccidioides immitis infections; Coccidioidomycoses; primary extrapulmonary coccidioidomycosis; San Joaquin Valley Fever; Valley Fever
Parent terms: is a primary systemic mycosis
